Organism: Danio rerio
Source: Gene Ontology annotations
Aspect: biological process
Evidence codes: IBA biological aspect of ancestor; IDA direct assay

Genes annotated directly (2):
- cd40lg (CD40 ligand): acts upstream of or within, IDA PMID:19494299
- sash3 (SAM and SH3 domain containing 3): involved in, IBA

Further genes annotated to more specific terms (2):
- kmt5b (lysine methyltransferase 5B)
- tp53bp1 (tumor protein p53 binding protein, 1)

GO term: positive regulation of immunoglobulin production
Any process that activates or increases the frequency, rate, or extent of immunoglobulin production.
Identifier: GO:0002639
Synonyms: up regulation of immunoglobulin production; up-regulation of immunoglobulin production; upregulation of immunoglobulin production
Parent terms: is a regulation of immunoglobulin production; is a positive regulation of production of molecular mediator of immune response
Regulates: positively regulates immunoglobulin production
Child terms with annotated genes: positive regulation of isotype switching (2)
